Organism: Homo sapiens
Source: GeneSigDB
Tissue: Breast
Study organism: Human
Platform: affy_U133A
Source paper: PMID 20713713, TableS1b1

Genes (84):
- BGN (biglycan)
- BIN1 (bridging integrator 1)
- CCDC92 (coiled-coil domain containing 92)
- CCN2 (cellular communication network factor 2)
- CDH11 (cadherin 11)
- CDH2 (cadherin 2)
- CDKN2C (cyclin dependent kinase inhibitor 2C)
- CHN1 (chimerin 1)
- COL1A2 (collagen type I alpha 2 chain)
- COL3A1 (collagen type III alpha 1 chain)
- COL5A2 (collagen type V alpha 2 chain)
- COPZ2 (coat protein complex I subunit zeta 2)
- CREB3L1 (cAMP responsive element binding protein 3 like 1)
- CYBRD1 (cytochrome b reductase 1)
- DCN (decorin)
- DDR2 (discoidin domain receptor tyrosine kinase 2)
- DLC1 (DLC1 Rho GTPase activating protein)
- DNAJB4 (DnaJ heat shock protein family (Hsp40) member B4)
- DPT (dermatopontin)
- ECM1 (extracellular matrix protein 1)
- ENOX1 (ecto-NOX disulfide-thiol exchanger 1)
- ENPP2 (ectonucleotide pyrophosphatase/phosphodiesterase 2)
- FADS2 (fatty acid desaturase 2)
- FAP (fibroblast activation protein alpha)
- FBLN1 (fibulin 1)
- FBLN5 (fibulin 5)
- FBN1 (fibrillin 1)
- FILIP1L (filamin A interacting protein 1 like)
- FSTL1 (follistatin like 1)
- GREM1 (gremlin 1, DAN family BMP antagonist)
- HAS2 (hyaluronan synthase 2)
- HS3ST2 (heparan sulfate-glucosamine 3-sulfotransferase 2)
- IGFBP3 (insulin like growth factor binding protein 3)
- IGFBP4 (insulin like growth factor binding protein 4)
- KRT81 (keratin 81)
- LMCD1 (LIM and cysteine rich domains 1)
- LTBP1 (latent transforming growth factor beta binding protein 1)
- LTBP2 (latent transforming growth factor beta binding protein 2)
- MLPH (melanophilin)
- MME (membrane metalloendopeptidase)
- MMP1 (matrix metallopeptidase 1)
- MMP2 (matrix metallopeptidase 2)
- MYL9 (myosin light chain 9)
- NEBL (nebulette)
- NECTIN3 (nectin cell adhesion molecule 3)
- NID1 (nidogen 1)
- NR2F1 (nuclear receptor subfamily 2 group F member 1)
- NRP1 (neuropilin 1)
- OLFML3 (olfactomedin like 3)
- PCOLCE (procollagen C-endopeptidase enhancer)
- PDGFC (platelet derived growth factor C)
- PLPP3 (phospholipid phosphatase 3)
- PMP22 (peripheral myelin protein 22)
- POSTN (periostin)
- PPM1D (protein phosphatase, Mg2+/Mn2+ dependent 1D)
- PRR16 (proline rich 16)
- PRRX1 (paired related homeobox 1)
- PTGER2 (prostaglandin E receptor 2)
- PTX3 (pentraxin 3)
- RGL1 (ral guanine nucleotide dissociation stimulator like 1)
- RGS4 (regulator of G protein signaling 4)
- ROR1 (ROR family WNT receptor 1)
- SCCPDH (saccharopine dehydrogenase (putative))
- SEMA5A (semaphorin 5A)
- SPOCK1 (SPARC (osteonectin), cwcv and kazal like domains proteoglycan 1)
- SRGN (serglycin)
- STARD13 (StAR related lipid transfer domain containing 13)
- STC1 (stanniocalcin 1)
- TAGLN (transgelin)
- TBX3 (T-box transcription factor 3)
- TGFB1I1 (transforming growth factor beta 1 induced transcript 1)
- THY1 (Thy-1 cell surface antigen)
- TNFAIP6 (TNF alpha induced protein 6)
- TNS3 (tensin 3)
- TPM1 (tropomyosin 1)
- TRAM2 (translocation associated membrane protein 2)
- TSHZ1 (teashirt zinc finger homeobox 1)
- TUBA1A (tubulin alpha 1a)
- UGDH (UDP-glucose 6-dehydrogenase)
- VIM (vimentin)
- WNT5A (Wnt family member 5A)
- XYLT1 (xylosyltransferase 1)
- ZBTB38 (zinc finger and BTB domain containing 38)
- ZEB1 (zinc finger E-box binding homeobox 1)

Signature: Breast_Taube10_91genes_EMTsignature_up
Table S1b Genes in EMT core signature that are up-regulated at least 2-fold by overexpression of Twist  Snail  Gsc  TGF-?1  and by down-regulation of E-cadherin are listed with foldchanges relative to control cells.
